flupentixol
Homo sapiens, Probes & Drugs

Targets (10):
- ADRA2C (adrenoceptor alpha 2C): biochemical pActivity 6.22
- DRD1 (dopamine receptor D1): biochemical pActivity 8.4
- DRD2 (dopamine receptor D2): biochemical pActivity 8.82
- DRD3 (dopamine receptor D3): biochemical pActivity 8.65
- DRD4 (dopamine receptor D4): biochemical pActivity 6.88
- DRD5 (dopamine receptor D5): biochemical pActivity 8.1
- HTR1A (5-hydroxytryptamine receptor 1A): biochemical pActivity 5.1
- HTR2A (5-hydroxytryptamine receptor 2A): biochemical pActivity 8.3
- HTR2C (5-hydroxytryptamine receptor 2C): biochemical pActivity 6.99
- KCNK2 (potassium two pore domain channel subfamily K member 2): biochemical pActivity 5.7
